PMC3073741__F1
Homo sapiens, Harmonizome dataset PFOCR Pathway Figure Associations 2024

Complement and Viral Pathogenesis (Pathway Figure Optical Character Recognition, )

Study: PMC3073741
Link: https://pfocr.wikipathways.org/figures/PMC3073741__F1.html
Set type: pathway
Association: protein-pathway associations extracted from figures in published literature
Measurement: association by literature curation

Genes (8):
C3 C4A C5 C6 C9 CR1 CR2 FH
